PCBP1 (poly(rC) binding protein 1) (part 3 of 5)
Homo sapiens, GTRD 20.06

Method: at least one ChIP-seq meta-cluster of the factor in the promoter, -1000 to +100 bp from the transcription start site

Bound genes, continued:
ENSG00000279617, ENSG00000279672, ENSG00000279673, ENSG00000279689, ENSG00000279691, ENSG00000279692, ENSG00000279708, ENSG00000279742, ENSG00000279753, ENSG00000279799, ENSG00000279840, ENSG00000279879, ENSG00000279886, ENSG00000279901, ENSG00000279908, ENSG00000279930, ENSG00000279988, ENSG00000280122, ENSG00000280129, ENSG00000280132, ENSG00000280161, ENSG00000280163, ENSG00000280186, ENSG00000280187, ENSG00000280211,
ENSG00000280229, ENSG00000280233, ENSG00000280266, ENSG00000280331, ENSG00000280367, ENSG00000280407, ENSG00000280426, ENSG00000280440, ENSG00000280530, ENSG00000280571, ENSG00000280603, ENSG00000280607, ENSG00000280671, ENSG00000280717, ENSG00000280734, ENSG00000280893, ENSG00000280916, ENSG00000280987, ENSG00000281010, ENSG00000281126, ENSG00000281227, ENSG00000281273, ENSG00000281311, ENSG00000281348, ENSG00000281420,
ENSG00000281501, ENSG00000281548, ENSG00000282278, ENSG00000282682, ENSG00000282728, ENSG00000282827, ENSG00000282836, ENSG00000282840, ENSG00000282870, ENSG00000282907, ENSG00000282995, ENSG00000282996, ENSG00000283023, ENSG00000283065, ENSG00000283143, ENSG00000283151, ENSG00000283189, ENSG00000283208, ENSG00000283224, ENSG00000283233, ENSG00000283251, ENSG00000283321, ENSG00000283332, ENSG00000283352, ENSG00000283403,
ENSG00000283411, ENSG00000283430, ENSG00000283511, ENSG00000283549, ENSG00000283563, ENSG00000283580, ENSG00000283590, ENSG00000283619, ENSG00000283635, ENTPD1-AS1, ENTPD2, ENTPD3-AS1, ENTPD4, ENTPD6, ENTPD7, ENTPD8, ENTR1, ENTREP2, ENTREP3, ENY2, EOGT, EOLA1, EOLA1-DT, EOLA2-DT, EOMES,
EP300, EP300-AS1, EP400P1, EPAS1, EPB41, EPB41L1, EPB41L2, EPB41L4A, EPB41L4B, EPB41L5, EPC1, EPC1-AS1, EPC2, EPCIP-AS1, EPDR1, EPG5, EPHA1, EPHA10, EPHA2, EPHA3, EPHA5, EPHA5-AS1, EPHB1, EPHB2, EPHB4,
EPHB6, EPHX1, EPHX2, EPHX3, EPM2A, EPM2A-DT, EPN1, EPN3, EPO, EPOR, EPPK1, EPS15, EPS15-AS1, EPS15L1, EPS8, EPS8L1, EPS8L2, EPSTI1, ERAL1, ERAP1, ERBB2, ERBB3, ERBIN, ERC1, ERC2,
ERCC1, ERCC2, ERCC3, ERCC4, ERCC5, ERCC6, ERCC6L2, ERCC6L2-AS1, ERCC8, ERF, ERFE, ERG28, ERGIC1, ERGIC3, ERH, ERI1, ERI2, ERI3, ERICH1, ERICH6, ERICH6-AS1, ERLEC1, ERLIN1, ERLIN2, ERMAP,
ERMARD, ERMP1, ERN1, ERN2, ERO1A, ERO1B, ERP29, ERP44, ERRFI1, ERVK3-1, ESAM, ESAM-AS1, ESCO1, ESCO2, ESD, ESF1, ESPN, ESPNL, ESR1, ESR2, ESRP1, ESRP2, ESRRA, ESS2, ESYT1,
ESYT2, ETAA1, ETF1, ETFA, ETFB, ETFDH, ETHE1, ETNK1, ETNK1-DT, ETNK2, ETNPPL, ETS1, ETS2, ETV1, ETV2, ETV3, ETV4, ETV5, ETV6, ETV7, EVA1A, EVA1B, EVA1C, EVI5, EVI5L,
EVL, EVPL, EVX1, EWSR1, EXD1, EXD2, EXD3, EXO1, EXO5, EXOC2, EXOC3, EXOC3L2, EXOC3L4, EXOC4, EXOC5, EXOC5P1, EXOC6B, EXOC7, EXOC8, EXOG, EXOSC1, EXOSC10, EXOSC3, EXOSC4, EXOSC6,
EXOSC7, EXOSC8, EXOSC9, EXT1, EXTL3, EXTL3-AS1, EYA3, EZH1, EZH2, EZR, F11R, F12, F2R, F2RL1, F3, F5, F7, F8, FA2H, FAABTP, FAAH, FAAP20, FAAP24, FABP3, FABP5,
FABP5P3, FADS1, FADS2, FADS3, FAF1, FAF2, FAH, FAHD2A, FAIM, FAIM2, FAM107B, FAM110A, FAM110C, FAM111A, FAM111A-DT, FAM114A2, FAM117A, FAM117B, FAM120A, FAM120AOS, FAM120B, FAM131A, FAM131B, FAM131B-AS2, FAM133B,
FAM135A, FAM13A, FAM13B, FAM13C, FAM149A, FAM149B1, FAM151B, FAM151B-DT, FAM153CP, FAM161A, FAM162A, FAM167A, FAM168A, FAM168B, FAM169A, FAM171B, FAM174A-DT, FAM174B, FAM174C, FAM181A, FAM181A-AS1, FAM184A, FAM184B, FAM187A, FAM193A,
FAM193B, FAM199X, FAM204A, FAM20A, FAM20B, FAM216A, FAM217B, FAM219A, FAM219B, FAM21EP, FAM221A, FAM221B, FAM222A, FAM222A-AS1, FAM222B, FAM227A, FAM227B, FAM228B, FAM229A, FAM229B, FAM230E, FAM234A, FAM234B, FAM237B, FAM24B,
FAM30A, FAM3A, FAM3B, FAM3C, FAM41C, FAM43A, FAM43B, FAM47E, FAM47E-STBD1, FAM53A, FAM53B, FAM76B, FAM78A, FAM78B, FAM81B, FAM86B1, FAM86C1P, FAM86C2P, FAM86DP, FAM86EP, FAM86GP, FAM86HP, FAM86JP, FAM86KP, FAM86MP,
FAM89A, FAM89B, FAM8A1, FAM91A1, FAM99B, FAN1, FANCA, FANCD2, FANCE, FANCG, FANCI, FANK1, FAR1, FAR2, FARP1, FARP2, FARS2, FARSA, FAS, FASN, FASTK, FASTKD1, FASTKD2, FASTKD3, FASTKD4,
FASTKD5, FAT1, FAU, FBF1, FBH1, FBL, FBLN1, FBLN2, FBLN7, FBN2, FBN3, FBRS, FBRSL1, FBXL12, FBXL13, FBXL14, FBXL15, FBXL16, FBXL17, FBXL18, FBXL19, FBXL19-AS1, FBXL2, FBXL20, FBXL3,
FBXL4, FBXL5, FBXL6, FBXL8, FBXL9P, FBXO10, FBXO11, FBXO15, FBXO17, FBXO2, FBXO21, FBXO22, FBXO24, FBXO25, FBXO27, FBXO28, FBXO3, FBXO30, FBXO31, FBXO32, FBXO33, FBXO34, FBXO34-AS1, FBXO36, FBXO38,
FBXO41, FBXO42, FBXO44, FBXO45, FBXO46, FBXO5, FBXO6, FBXO7, FBXO8, FBXO9, FBXW2, FBXW4, FBXW4P1, FBXW5, FBXW7, FBXW8, FBXW9, FCF1, FCGRT, FCHO1, FCHO2, FCHSD1, FCHSD2, FCSK, FDFT1,
FDPS, FDX2, FDXACB1, FDXR, FECH, FEM1A, FEM1B, FEN1, FENDRR, FER1L4, FERMT2, FERMT3, FERRY3, FES, FEZF1-AS1, FGD4, FGD5-AS1, FGD6, FGF10, FGF11, FGF13, FGF13-AS1, FGF14-AS2, FGF18, FGF19,
FGF2, FGF22, FGF4, FGF7, FGF9, FGFR1, FGFR1OP2, FGFR2, FGFR3, FGFR4, FGFRL1, FGGY, FGR, FH, FHAD1, FHDC1, FHIP2B, FHL1P1, FHL2, FHOD1, FHOD3, FIBCD1, FIBP, FICD, FIG4,
FIGN, FIGNL1, FIGNL2-DT, FIP1L1, FIRRM, FIS1, FITM2, FIZ1, FJX1, FKBP10, FKBP14, FKBP15, FKBP1A, FKBP1B, FKBP2, FKBP3, FKBP4, FKBP5, FKBP7, FKBP8, FKBPL, FKRP, FKTN, FKTN-AS1, FLCN,
FLII, FLJ13224, FLJ30679, FLJ33534, FLJ38576, FLNA, FLNB, FLNC, FLOT1, FLOT2, FLT3LG, FLT4, FLVCR1, FLVCR1-DT, FLVCR2, FLYWCH1, FLYWCH2, FMC1, FMC1-LUC7L2, FMN1, FMNL1, FMNL3, FN1, FN3K, FN3KRP,
FNBP1, FNBP1L, FNDC11, FNDC3A, FNDC3B, FNDC4, FNDC5, FNIP1, FNTA, FNTB, FO704657.1, FOCAD-AS1, FOS, FOSB, FOSL1, FOSL2, FOXA1, FOXA2, FOXA3, FOXB2, FOXC1, FOXD1, FOXD3, FOXD3-AS1, FOXF1,
FOXF2, FOXG1, FOXI1, FOXJ1, FOXJ2, FOXJ3, FOXK2, FOXL2, FOXL2NB, FOXM1, FOXN2, FOXN3, FOXN3-AS1, FOXN4, FOXO1B, FOXO3, FOXP1, FOXP4, FOXP4-AS1, FOXQ1, FOXRED1, FOXRED2, FOXS1, FPGS, FPR1,
FRA10AC1, FRAS1, FRAT1, FRAT2, FRG1, FRG1-DT, FRG1BP, FRG1CP, FRG1HP, FRG1JP, FRMD3, FRMD4B, FRMD5, FRMD6, FRMD6-AS1, FRMD8, FRMPD1, FRS2, FRS3, FRY, FRYL, FRZB, FSAF1, FSCN1, FSD1,
FSD1L, FSHR, FSIP1, FSIP2, FST, FSTL3, FTCD, FTCD-AS1, FTCDNL1, FTH1, FTL, FTO, FTSJ3, FUBP3, FUCA1, FUCA2, FUNDC1, FUNDC2, FUOM, FURIN, FUS, FUT2, FUT5, FUT8, FXN,
FXR1, FXR2, FXYD1, FXYD2, FXYD3, FXYD4, FXYD5, FXYD7, FYCO1, FYN, FYRD1, FYTTD1, FZD1, FZD2, FZD3, FZD5, FZD7, FZD8, FZD9, FZR1, G0S2, G2E3, G3BP1, G3BP2, G6PC3,
G6PD, GAA, GAB1, GAB2, GAB3, GAB4, GABARAP, GABARAPL2, GABBR1, GABBR2, GABPA, GABPB1, GABPB2, GABRA2, GABRB2, GABRB3, GABRD, GABRG3, GAD1, GADD45A, GADD45B, GADD45G, GADD45GIP1, GADL1, GAK,
GAL, GAL3ST3, GALC, GALE, GALK2, GALNS, GALNT1, GALNT10, GALNT11, GALNT13, GALNT14, GALNT18, GALNT2, GALNT4, GALNT6, GALNT7, GALNT7-DT, GALR2, GALT, GAMT, GAN, GANAB, GANC, GAPDH, GAPVD1,
GAREM1, GAREM2, GARIN5A, GARNL3, GARRE1, GARS1, GART, GAS2, GAS2L1, GAS2L2, GAS2L3, GAS5, GAS6, GAS8-AS1, GATA1, GATA2, GATA3, GATA3-AS1, GATA4, GATA5, GATA6, GATA6-AS1, GATAD1, GATAD2A, GATAD2B,
GATB, GATC, GATD1-DT, GATM, GBA1, GBA1LP, GBA2, GBP5, GBX1, GCA, GCAT, GCC1, GCC2, GCC2-AS1, GCDH, GCFC2, GCGR, GCH1, GCK, GCLC, GCLM, GCN1, GCNT3, GCSH, GDAP1,
GDAP1L1, GDE1, GDF15, GDF5, GDF6, GDF7, GDF9, GDI1, GDI2, GDNF, GDPD5, GDPGP1, GEM, GEMIN4, GEMIN5, GEMIN6, GEMIN7, GEMIN8, GEN1, GET1, GET4, GFAP, GFER, GFI1, GFI1B,
GFM1, GFM2, GFOD1, GFOD2, GFOD3P, GFPT1, GFPT2, GFRA3, GFRA4, GFUS, GFY, GGA1, GGA2, GGA3, GGACT, GGCTP1, GGCX, GGH, GGN, GGNBP2, GGPS1, GGT1, GGT7, GH1, GHDC,
GHITM, GHR, GHRHR, GID4, GID8, GIGYF2, GIHCG, GINS1, GINS2, GINS3, GINS4, GIPC1, GIPC2, GIPC3, GIPR, GIT1, GIT2, GJB1, GJC1, GJC2, GJD2, GJD2-DT, GK5, GKAP1, GLB1,
GLB1L, GLB1L3, GLCCI1, GLDC, GLE1, GLI3, GLI4, GLIPR1L2, GLIPR2, GLIS1, GLIS2, GLIS2-AS1, GLIS3, GLMN, GLMP, GLO1, GLOD4, GLRA1, GLRX3, GLRX5, GLS, GLS2, GLT8D1, GLT8D2, GLTP,
GLTPD2, GLUD1, GLUD1P2, GLUD1P3, GLUD2, GLUL, GLYCTK, GLYR1, GMCL1, GMCL2, GMDS, GMDS-DT, GMEB1, GMFB, GMFG, GMIP, GMNC, GMNN, GMPPA, GMPR, GMPR2, GNA11, GNA12, GNA13, GNA15,
GNA15-DT, GNAI1, GNAI2, GNAI3, GNAL, GNAO1, GNAO1-DT, GNAS, GNAS-AS1, GNAT2, GNAZ, GNB1, GNB1-DT, GNB1L, GNB2, GNB4, GNE, GNG10, GNG4, GNG5, GNG7, GNG8, GNL1, GNL3, GNL3L,
GNPAT, GNPDA2, GNPNAT1, GNPTG, GNRHR2, GNS, GOLGA1, GOLGA2, GOLGA3, GOLGA4, GOLGA5, GOLGA7, GOLGA7B, GOLGA7B-DT, GOLGA8A, GOLGA8B, GOLGB1, GOLIM4, GOLM2, GOLPH3, GOLT1B, GON4L, GON7, GOPC, GORASP2,
GOSR2, GOT1, GOT1-DT, GOT2, GP1BB, GPAA1, GPALPP1, GPAM, GPANK1, GPAT3, GPAT4, GPATCH2, GPATCH4, GPATCH8, GPBP1L1, GPC1, GPC1-AS1, GPC2, GPC6, GPCPD1, GPD1, GPD1L, GPD2, GPHN, GPHRA,
GPHRB, GPI, GPKOW, GPN1, GPN2, GPN3, GPR107, GPR108, GPR137, GPR137C, GPR153, GPR155, GPR157, GPR158, GPR160, GPR161, GPR162, GPR17, GPR173, GPR199P, GPR35, GPR37L1, GPR39, GPR4, GPR6,
GPR68, GPR85, GPRASP2, GPRC5B, GPRC5C, GPRIN1, GPRIN2, GPS1, GPS2, GPSM1, GPSM2, GPSM3, GPT, GPT2, GPX3, GPX4, GRAMD1A, GRAMD2A, GRB10, GRB14, GRB2, GRB7, GREB1, GREB1L, GREB1L-DT,
GRHL3, GRHPR, GRIA2, GRID1, GRIFIN, GRIK4, GRIK5, GRIN1, GRIN2A, GRIN2B, GRIN2C, GRIN2D, GRIN3B, GRINA, GRIP2, GRK1, GRK2, GRK3, GRK3-AS1, GRK4, GRK5, GRK6, GRM1, GRM2, GRM4,
GRM6, GRM7, GRM8, GRN, GRPEL1, GRPEL2, GRSF1, GRTP1, GRWD1, GSAP, GSDMA, GSDMD, GSDME, GSE1, GSEC, GSK3B, GSK3B-DT, GSN, GSPT1, GSR, GSTA4, GSTCD, GSTK1, GSTM4, GSTO1,
GSTO2, GSTZ1, GTF2A1, GTF2A1-AS1, GTF2A2, GTF2B, GTF2E2, GTF2F1, GTF2F2, GTF2H1, GTF2H2C, GTF2H3, GTF2H4, GTF2H5, GTF2I, GTF2IP12, GTF2IP4, GTF2IRD1, GTF2IRD1P1, GTF2IRD2, GTF3A, GTF3C1, GTF3C2, GTF3C2-AS2, GTF3C3,
GTF3C4, GTF3C5, GTF3C6, GTPBP1, GTPBP2, GTPBP3, GTPBP4, GTPBP6, GTPBP8, GTSE1, GTSE1-DT, GUCD1, GUCY1A2, GUF1, GULP1, GUSB, GUSBP1, GUSBP11, GUSBP2, GUSBP5, GVQW3, GXYLT1, GYG1, GYG2, GYPC,
GYS1, GZF1, H1-0, H1-10, H1-2, H1-4, H1-5, H1-9P, H2AC12, H2AC15, H2AC16, H2AC17, H2AC20, H2AC21, H2AC25, H2AX, H2AZ1, H2AZ2, H2AZ2-DT, H2BC10, H2BC11, H2BC12, H2BC15, H2BC17, H2BC18,
H2BC21, H2BC26, H2BC4, H2BC5, H2BC6, H2BC7, H2BC8, H3-3A, H3-3B, H3C1, H3C10, H3C11, H3C12, H3C4, H3C8, H3C9P, H3P20, H4C1, H4C16, H4C2, H4C8, H6PD, HAAO, HABP4, HACD1,
HACD3, HACE1, HADHA, HADHB, HAGH, HAGHL, HAGLR, HAMP, HAND1, HAND2, HAND2-AS1, HAPLN1, HAPLN4, HAPSTR1, HARBI1, HARS1, HARS2, HASPIN, HAT1, HAUS1, HAUS2, HAUS3, HAUS4, HAUS5, HAUS5-DT,
HAUS8, HBP1, HBQ1, HBS1L, HCCS, HCCS-DT, HCFC1, HCFC1R1, HCFC2, HCG18, HCG25, HCG9, HCN2, HCN3, HCP5, HCRTR1, HDAC1, HDAC10, HDAC11, HDAC11-AS1, HDAC2, HDAC4, HDAC4-AS1, HDAC5, HDAC6,
HDAC7, HDAC9, HDDC2, HDDC3, HDGF, HDGFL2, HDGFL3, HDHD2, HDHD3, HDHD5, HDHD5-AS1, HDLBP, HEATR1, HEATR5A, HEATR5A-DT, HEATR6, HEBP2, HECA, HECTD1, HECTD2, HECTD4, HECW1, HECW2, HELLS, HELQ,
HELZ, HELZ2, HEMK1, HEMK2, HENMT1, HEPN1, HERC1, HERC3, HERC4, HERC5, HERC6, HERPUD1, HERPUD2, HERPUD2-AS1, HES4, HES5, HES6, HEXA, HEXA-AS1, HEXB, HEXD, HEXIM1, HEXIM2, HEY1, HFE,
HGFAC, HGH1, HGS, HGSNAT, HHATL, HHEX, HHIP, HIBADH, HIC1, HID1, HIGD1A, HIGD2A, HIGD2B, HIKESHI, HILPDA, HILPDA-AS1, HINFP, HINT1, HINT3, HIP1, HIP1R, HIPK1, HIPK1-AS1, HIPK2, HIPK3,
HIRA, HIRIP3, HIST1H3B, HIVEP1, HIVEP2, HJURP, HJV, HK1, HK2, HLA-A, HLA-B, HLA-DMA, HLA-F, HLA-F-AS1, HLCS, HLCS-AS1, HLF, HLTF, HLX, HLX-AS1, HM13, HM13-AS1, HM13-IT1, HMBOX1, HMBS,
HMCES, HMCN1, HMG20A, HMG20B, HMGA1, HMGA2, HMGB1, HMGB2, HMGB3, HMGB3P22, HMGCL, HMGCLL1, HMGCR, HMGCS1, HMGN1, HMGN2, HMGN3, HMGN4, HMGXB3, HMGXB4, HMMR, HMOX1, HMOX2, HMX3, HNF4A,
HNF4G, HNRNPA0, HNRNPA1, HNRNPA2B1, HNRNPAB, HNRNPC, HNRNPD, HNRNPDL, HNRNPF, HNRNPH1, HNRNPH3, HNRNPK, HNRNPL, HNRNPLL, HNRNPM, HNRNPR, HNRNPU, HNRNPUL1, HNRNPUL2, HNRNPUL2-BSCL2, HOGA1, HOMER1, HOMER3, HOMEZ, HOOK1,
HOOK2, HOOK3, HORMAD1, HOTAIRM1, HOXA-AS3, HOXA1, HOXA11-AS, HOXA13, HOXA3, HOXA4, HOXA5, HOXA6, HOXA9, HOXB3, HOXB5, HOXB6, HOXB7, HOXB9, HOXC-AS1, HOXC-AS2, HOXC10, HOXC13, HOXC6, HOXC9, HOXD1,
HOXD10, HOXD13, HOXD3, HOXD8, HOXD9, HP1BP3, HPCA, HPCAL1, HPCAL4, HPDL, HPF1, HPN, HPS1, HPS3, HPS4, HPS5, HPS6, HPSE, HR, HRAS, HRC, HRCT1, HRH3, HRK, HROB,
HS2ST1, HS3ST1, HS3ST2, HS3ST3A1, HS3ST3B1, HS3ST5, HS3ST6, HS6ST1, HSBP1, HSCB, HSD11B1-AS1, HSD11B1L, HSD11B2, HSD17B12, HSD17B14, HSD17B4, HSD17B6, HSD17B8, HSD3B7, HSD52, HSDL1, HSDL2, HSF1, HSF2, HSF2BP,
HSF4, HSF5, HSP90AA1, HSP90AB1, HSP90B1, HSPA12B, HSPA13, HSPA14, HSPA1A, HSPA1B, HSPA1L, HSPA2, HSPA2-AS1, HSPA4, HSPA4L, HSPA5-DT, HSPA6, HSPA8, HSPA9, HSPB1, HSPB2-C11orf52, HSPB6, HSPB7, HSPB9, HSPBAP1,
HSPD1, HSPE1, HSPE1-MOB4, HSPG2, HSPH1, HTATIP2, HTD2, HTR1B, HTR5A, HTR6, HTR7, HTR7P1, HTRA2, HTT, HTT-AS, HUNK, HUS1, HUS1B, HVCN1, HYAL1, HYAL2, HYAL3, HYCC1, HYCC2, HYI,
HYI-AS1, HYMAI, HYOU1, IARS1, IARS2, IBA57, IBA57-DT, IBTK, ICA1, ICAM1, ICAM4-AS1, ICAM5, ICE1, ICE2, ID1, ID2, ID2-AS1, ID3, IDE, IDH1, IDH1-AS1, IDH3A, IDH3B, IDH3G, IDI1,
IDNK, IDS, IDUA, IER2, IER3, IER5, IER5L, IFFO1, IFFO2, IFI27L1, IFI27L2, IFI30, IFI35, IFITM2, IFITM3, IFNAR2, IFNGR1, IFNGR2, IFRD1, IFRD2, IFT122, IFT140, IFT20, IFT25, IFT38,
IFT46, IFT52, IFT56, IFT70A, IFT70B, IFT74, IFT74-AS1, IFT80, IFT88, IFTAP, IGBP1, IGDCC3, IGF1R, IGF2, IGF2BP1, IGF2BP2, IGF2BP3, IGF2R, IGFALS, IGFBP1, IGFBP4, IGFBP5, IGFBP6, IGFL4, IGFLR1,
IGHMBP2, IGLC1, IGLV10-54, IGLV2-11, IGLV2-23, IGLVI-70, IGLVV-66, IGSF11, IGSF21, IGSF3, IGSF9, IHO1, IK, IKBIP, IKBKB, IKBKB-DT, IKBKG, IKZF2, IKZF3, IKZF4, IKZF5, IL10RA, IL10RB, IL11, IL11RA,
IL12A, IL12RB1, IL12RB2, IL13, IL15RA, IL17B, IL17D, IL17RA, IL17RB, IL17RD, IL17RE, IL18R1, IL1R1, IL21R, IL22RA1, IL23A, IL32, IL34, IL40, IL4I1, IL4R, IL5, IL6R, IL6ST, IL6ST-DT,
ILDR2, ILF2, ILF3, ILF3-DT, ILK, ILRUN, ILRUN-AS1, IMMP1L, IMMP2L, IMMT, IMP3, IMP4, IMPA1, IMPA2, IMPACT, IMPDH1, IMPDH2, INA, INAFM1, INAFM2, INCA1, INCENP, INF2, ING1, ING2,
ING2-DT, ING3, ING4, ING5, INHA, INHBE, INIP, INKA1, INKA2, INKA2-AS1, INO80, INO80B, INO80B-WBP1, INO80C, INO80E, INPP4A, INPP5A, INPP5B, INPP5E, INPP5F, INPP5K, INPPL1, INS-IGF2, INSIG2, INSM1,
INSM2, INSR, INSRR, INSYN1, INTS1, INTS10, INTS11, INTS12, INTS13, INTS14, INTS2, INTS3, INTS4, INTS5, INTS6, INTS6-AS1, INTS6L-AS1, INTS7, INTS8, INTS9, INVS, IP6K2, IP6K3, IPMK, IPO11,
IPO13, IPO4, IPO5, IPO7, IPO9-AS1, IPPK, IQANK1, IQCE, IQCH, IQCH-AS1, IQCK, IQCN, IQGAP2, IQGAP3, IQSEC1, IQSEC3P3, IQUB, IRAG1-AS1, IRAK1, IRAK4, IREB2, IRF2, IRF2-DT, IRF2BP1, IRF2BP2,
IRF2BPL, IRF3, IRF4, IRF5, IRF7, IRF8, IRF9, IRGQ, IRS1, IRX3, IRX4, IRX4-DT, IRX5, IRX6, ISCA1, ISCA2, ISCU, ISG15, ISG20, ISG20L2, ISL2, ISLR2, ISM1, ISOC2, IST1,
ISY1, ISY1-RAB43, ISYNA1, ITFG1, ITFG2, ITFG2-AS1, ITGA11, ITGA2B, ITGA3, ITGA5, ITGA6, ITGA7, ITGA9, ITGA9-AS1, ITGAE, ITGAV, ITGB1, ITGB1-DT, ITGB1BP1, ITGB2, ITGB2-AS1, ITGB3BP, ITGB4, ITGB5, ITGB7,
ITIH3, ITIH5, ITK, ITM2B, ITM2C, ITPA, ITPKA, ITPKC, ITPR1, ITPR1-DT, ITPR2, ITPRIP, ITPRIPL1, ITPRIPL2, ITSN1, ITSN2, IVD, IVNS1ABP, IZUMO4, JADE1, JADE2, JAG1, JAG2, JAK2, JAK3,
JAKMIP1, JAKMIP1-DT, JAKMIP3, JARID2, JARID2-AS1, JAZF1, JDP2, JKAMP, JMJD1C, JMJD4, JMJD6, JMJD7, JMJD7-PLA2G4B, JMJD8, JOSD1, JOSD2, JPH3, JPH4, JPT1, JPT2, JPX, JRK, JRKL, JSRP1, JTB,
JTB-DT, JUN, JUNB, JUND, JUP, KALRN, KANK2, KANK3, KANSL1, KANSL1-AS1, KANSL1L, KANSL2, KANSL3, KANTR, KARS1, KASH5, KAT14, KAT2A, KAT2B, KAT5, KAT6A, KAT6B, KAT7, KAT8, KATNA1,
KATNAL1, KATNAL2, KATNB1, KATNBL1, KATNIP, KAZALD1, KAZALD1-DT, KAZN, KBTBD12, KBTBD2, KBTBD3, KBTBD4, KBTBD7, KBTBD8, KCMF1, KCNAB2, KCNAB3, KCNB1, KCNC1, KCNC3, KCNC4-DT, KCND3, KCNE5, KCNH2, KCNH3,
KCNH4, KCNH5, KCNH6, KCNIP2, KCNIP2-AS1, KCNJ10, KCNJ11, KCNJ14, KCNJ2, KCNJ4, KCNJ6, KCNK1, KCNK12, KCNK15, KCNK4-CATSPERZ, KCNK5, KCNK6, KCNK7, KCNMA1, KCNMB4, KCNN1, KCNQ1OT1, KCNQ2, KCNQ4, KCNQ5,
KCNS1, KCNU1, KCP, KCTD1, KCTD10, KCTD11, KCTD13, KCTD14, KCTD15, KCTD16, KCTD17, KCTD19, KCTD2, KCTD20, KCTD21, KCTD21-AS1, KCTD3, KCTD5, KCTD7, KCTD8, KCTD9, KDELR1, KDELR2, KDF1, KDM1A,
KDM1B, KDM2A, KDM2B, KDM3A, KDM3B, KDM4A, KDM4B, KDM4C, KDM4D, KDM5A, KDM5B, KDM5C, KDM5D, KDM6A, KDM6B, KDM7A, KDM7A-DT, KDSR, KDSR-DT, KEAP1, KF456478.1, KHDC4, KHDRBS1, KHDRBS3, KHK,
KHNYN, KHSRP, KIAA0040, KIAA0232, KIAA0319, KIAA0319L, KIAA0513, KIAA0753, KIAA0825, KIAA0930, KIAA1143, KIAA1191, KIAA1217, KIAA1549, KIAA1586, KIAA1614, KIAA1671, KIAA1755, KIAA1958, KIAA2013, KICS2, KIDINS220, KIF11, KIF12, KIF13A,
KIF14, KIF15, KIF16B, KIF17, KIF18A, KIF18B, KIF19, KIF1B, KIF1C, KIF20A, KIF20B, KIF21A, KIF21B, KIF22, KIF23, KIF23-AS1, KIF25, KIF26B, KIF2A, KIF2C, KIF3A, KIF3C, KIF4A, KIF5A, KIF6,
KIF7, KIF9, KIFAP3, KIFBP, KIFC1, KIFC2, KIFC3, KIRREL1, KIRREL2, KIRREL3, KIT, KITLG, KLC1, KLC2, KLC3, KLC4, KLF10, KLF11, KLF13, KLF15, KLF16, KLF17, KLF2-DT, KLF3, KLF4,
KLF5, KLF6, KLF7, KLHDC1, KLHDC2, KLHDC3, KLHDC4, KLHDC7B, KLHDC8B, KLHDC9, KLHL13, KLHL17, KLHL18, KLHL20, KLHL21, KLHL22, KLHL24, KLHL25, KLHL26, KLHL27, KLHL28, KLHL32, KLHL35, KLHL36, KLHL42,
KLHL7, KLHL8, KLHL9, KLK1, KLK10, KLK6, KLLN, KLRG1, KLRG2, KMT2A, KMT2B, KMT2C, KMT2D, KMT2E, KMT5A, KMT5B, KMT5C, KNOP1, KNSTRN, KPNA2, KPNA5, KPNB1, KPNB1-DT, KPTN, KRABD2,
KRABD3, KRABD4, KRAS, KRCC1, KREMEN2, KRI1, KRIT1, KRR1, KRT15, KRT18, KRT18P55, KRT19, KRT8, KRT8P12, KRTAP5-AS1, KRTCAP2, KSR1, KSR2, KTI12, KTN1, KTN1-AS1, KXD1, KYAT1, KYAT3, L1CAM,
L2HGDH, L3HYPDH, L3MBTL1, L3MBTL2, L3MBTL3, L3MBTL4, LACC1, LACTB, LACTB2, LACTB2-AS1, LAD1, LAG3, LAMA2, LAMA5, LAMB1, LAMB2, LAMC1, LAMC3, LAMP1, LAMP3, LAMTOR1, LAMTOR2, LAMTOR3, LAMTOR5, LAMTOR5-AS1,
LANCL1, LANCL2, LAP3, LAPTM4B, LARGE1, LARGE1-AS1, LARGE2, LARP1, LARP4, LARP4B, LARP4B-DT, LARP7, LARS1, LARS2, LAS1L, LASP1, LAT2, LATS1, LBH, LBR, LBX1-AS1, LBX2, LBX2-AS1, LCA5, LCA5L,
LCAT, LCDR, LCE3A, LCK, LCLAT1, LCN10, LCN12, LCN2, LCN8, LCORL, LCP1, LDAH, LDB1, LDHA, LDHD, LDLR, LDLRAD3, LDLRAD4, LDLRAP1, LEF1, LEF1-AS1, LEFTY1, LEFTY2, LEKR1, LEMD1,
LEMD1-DT, LEMD2, LEMD3, LENG1, LENG8, LENG8-AS1, LENG9, LEP, LEPR, LEPROT, LEPROTL1, LETM1, LETM2, LETMD1, LFNG, LGALS1, LGALS3BP, LGALS4, LGALS8, LGALSL, LGI4, LGMN, LGR4, LGR4-AS1, LGR5,
LGR6, LHFPL2, LHFPL4, LHFPL5, LHX1, LHX1-DT, LHX2, LHX3, LHX4, LHX5, LHX6, LHX9, LIAS, LIAT1, LIFR, LIFR-AS1, LIG1, LIG4, LILRB3, LIMD1, LIMD2, LIME1, LIMK1, LIMK2, LIMS1,
LIMS2, LIN28A, LIN28B, LIN28B-AS1, LIN37, LIN52, LIN54, LIN7B, LIN7C, LIN9, LINC-PINT, LINC00028, LINC00200, LINC00229, LINC00237, LINC00240, LINC00327, LINC00354, LINC00355, LINC00466, LINC00467, LINC00574, LINC00606, LINC00612, LINC00620,
LINC00629, LINC00652, LINC00667, LINC00668, LINC00680, LINC00847, LINC00853, LINC00857, LINC00881, LINC00885, LINC00886, LINC00896, LINC00933, LINC00941, LINC00954, LINC00957, LINC01089, LINC01101, LINC01115, LINC01116, LINC01117, LINC01124, LINC01126, LINC01128, LINC01132,
LINC01134, LINC01143, LINC01144, LINC01194, LINC01229, LINC01258, LINC01260, LINC01270, LINC01271, LINC01273, LINC01285, LINC01287, LINC01342, LINC01347, LINC01350, LINC01356, LINC01359, LINC01391, LINC01409, LINC01410, LINC01413, LINC01431, LINC01460, LINC01465, LINC01485,
LINC01503, LINC01511, LINC01547, LINC01551, LINC01558, LINC01569, LINC01572, LINC01586, LINC01600, LINC01606, LINC01607, LINC01608, LINC01623, LINC01635, LINC01639, LINC01665, LINC01679, LINC01750, LINC01770, LINC01775, LINC01778, LINC01816, LINC01819, LINC01823, LINC01843,
LINC01844, LINC01852, LINC01925, LINC01956, LINC01962, LINC01970, LINC01979, LINC02028, LINC02067, LINC02074, LINC02138, LINC02166, LINC02167, LINC02171, LINC02193, LINC02223, LINC02259, LINC02280, LINC02288, LINC02314, LINC02323, LINC02352, LINC02356, LINC02418, LINC02453,
LINC02482, LINC02506, LINC02583, LINC02590, LINC02593, LINC02609, LINC02613, LINC02614, LINC02709, LINC02722, LINC02724, LINC02739, LINC02762, LINC02777, LINC02798, LINC02846, LINC02870, LINC02882, LINC02891, LINC02897, LINC02901, LINC02963, LINC02965, LINC02980, LINC02982,
LINC03008, LINC03009, LINC03011, LINC03014, LINC03040, LINC03048, LINC03053, LINC03100, LINC03126, LINC03143, LINC03146, LINGO1, LINS1, LIPE, LIPT1, LIPT2, LIPT2-AS1, LITAF, LITATS1, LIX1L, LKAAEAR1, LLGL1, LLGL2, LLPH, LLPH-DT,
LMAN1, LMAN2, LMAN2L, LMBR1, LMBR1L, LMBRD1, LMBRD2, LMCD1, LMF1, LMF2, LMNA, LMNB1, LMNB1-DT, LMNB2, LMNTD2, LMNTD2-AS1, LMO2, LMO4, LMO7, LMO7-AS1, LMTK1, LMTK2, LMTK3, LMX1B, LMX1B-DT,
LNC-LBCS, LNPK, LNX2, LOC100128093, LOC100128770, LOC100130612, LOC100287808, LOC100288637, LOC100289230, LOC100419977, LOC100421782, LOC100422399, LOC100505942, LOC100506235, LOC100507053, LOC100507250, LOC100652758, LOC100996660, LOC101926907, LOC101927572, LOC101927609, LOC101927687, LOC101927702, LOC101927793, LOC101927993,
LOC101928053, LOC101928087, LOC101928295, LOC101928450, LOC101928525, LOC101928965, LOC101929270, LOC101929408, LOC101929494, LOC101929536, LOC101929566, LOC101929609, LOC101929657, LOC102723324, LOC102724087, LOC102724135, LOC105369167, LOC105369728, LOC105369885, LOC105370103, LOC105370792, LOC105371062, LOC105371083, LOC105371240, LOC105371430,
LOC105371789, LOC105371899, LOC105372165, LOC105372253, LOC105372295, LOC105372430, LOC105372480, LOC105372705, LOC105372710, LOC105372725, LOC105372988, LOC105373974, LOC105374655, LOC105374796, LOC105374971, LOC105375303, LOC105375614, LOC105376060, LOC105376805, LOC105377155, LOC105378289, LOC105378933, LOC105379327, LOC107984643, LOC107984851,
LOC107984948, LOC107985020, LOC107985532, LOC107986277, LOC110467522, LOC110467523, LOC115308161, LOC122526780, LOC124900193, LOC124900217, LOC124900275, LOC124900329, LOC124900339, LOC124900372, LOC124900375, LOC124900430, LOC124900560, LOC124901355, LOC124901405, LOC124902280, LOC124902453, LOC124902769, LOC124902860, LOC124903031, LOC124903398,
LOC124903595, LOC124903629, LOC124903667, LOC124903670, LOC124903750, LOC124903852, LOC124904039, LOC124904048, LOC124904411, LOC124904522, LOC124904535, LOC124904613, LOC124904642, LOC124904695, LOC124904795, LOC124904882, LOC124904890, LOC124904917, LOC124905068, LOC124905092, LOC124905119, LOC124905349, LOC124906712, LOC124906892, LOC124907890,
LOC127814295, LOC317727, LOC388282, LOC392145, LOC400026, LOC400622, LOC400627, LOC441179, LOC729654, LOC729732, LOC729998, LOC730098, LOH12CR2, LONP1, LONP2, LONRF1, LONRF3, LOX, LOXL3, LPAR1, LPAR2, LPCAT1, LPCAT3, LPCAT4, LPGAT1,
LPGAT1-AS1, LPIN1, LPIN2, LPIN3, LRAT, LRATD1, LRATD2, LRBA, LRCH4, LRIF1, LRIG2, LRIG2-DT, LRIG3, LRIG3-DT, LRMDA, LRP1, LRP10, LRP11, LRP12, LRP2, LRP3, LRP4-AS1, LRP5, LRP6, LRP8,
LRPAP1, LRPPRC, LRR1, LRRC1, LRRC14, LRRC20, LRRC23, LRRC24, LRRC27, LRRC28, LRRC3-DT, LRRC32, LRRC34, LRRC36, LRRC37A11P, LRRC37A16P, LRRC37A3, LRRC37A5P, LRRC37A6P, LRRC37B, LRRC4, LRRC40, LRRC41, LRRC42, LRRC45,
LRRC46, LRRC47, LRRC49, LRRC4B, LRRC51, LRRC57, LRRC58, LRRC59, LRRC61, LRRC63, LRRC71, LRRC74B, LRRC75A, LRRC75B, LRRC8A, LRRC8B, LRRC8D, LRRC9, LRRCC1, LRRD1, LRRFIP1, LRRK1, LRRN1, LRSAM1, LRWD1,
LSM1, LSM10, LSM11, LSM14A, LSM14B, LSM2, LSM3, LSM5, LSM8, LSP1, LSR, LSS, LTA, LTA4H, LTAP1, LTB4R2, LTBP2, LTBP3, LTBP4, LTBR, LTC4S, LTN1, LTO1, LTV1, LUC7L,
LUC7L2, LUC7L3, LURAP1, LUZP1, LVRN, LY6E, LY6G5C, LY6G6D, LY6H, LYAR, LYL1, LYN, LYNX1, LYPD2, LYPD3, LYPD6B, LYPLA1, LYPLA2, LYPLAL1, LYPLAL1-DT, LYRM1, LYRM2, LYRM4, LYRM7, LYRM9,
LYSET, LYSMD1, LYSMD3, LYSMD4, LYST, LZIC, LZTFL1, LZTR1, LZTS2, LZTS3, M1AP, M6PR, MAB21L4, MACF1, MACIR, MACO1, MACROD1, MACROD2, MACROH2A1, MACROH2A2, MAD1L1, MAD2L1, MAD2L1BP, MAD2L2, MADCAM1,
MADD, MAEA, MAEL, MAF, MAF1, MAFF, MAFG, MAFG-AS1, MAFK, MAFTRR, MAG, MAGED2, MAGEF1, MAGI1, MAGI2, MAGI2-AS3, MAGI3, MAGIX, MAGOH, MAGOH-DT, MAGOHB, MAHAC, MAIP1, MAK16, MAL2,
MALAT1, MAMDC4, MAML1, MAML2, MAML3, MAMSTR, MAN1A1, MAN1A2, MAN1B1, MAN1C1, MAN2A2, MAN2B1, MAN2B2, MAN2C1, MANBA, MANBAL, MANCR, MANEAL, MANF, MANSC1, MAOA, MAP1A, MAP1B, MAP1LC3B, MAP1S,
MAP2, MAP2K1, MAP2K2, MAP2K3, MAP2K5, MAP2K5-DT, MAP2K6, MAP2K7, MAP3K1, MAP3K10, MAP3K11, MAP3K12, MAP3K13, MAP3K15, MAP3K20, MAP3K3, MAP3K4, MAP3K4-AS1, MAP3K5, MAP3K6, MAP3K8, MAP3K9, MAP3K9-DT, MAP4, MAP4K1,
MAP4K1-AS1, MAP4K3, MAP4K3-DT, MAP4K4, MAP4K5, MAP7-AS1, MAP7D1, MAP7D2, MAPK1, MAPK10, MAPK11, MAPK12, MAPK14, MAPK3, MAPK6, MAPK6-DT, MAPK8, MAPK8IP2, MAPK8IP3, MAPK9, MAPK9-DT, MAPKAP1, MAPKAPK2, MAPKAPK3, MAPKAPK5,
MAPKAPK5-AS1, MAPKBP1, MAPT-IT1, MARCHF10, MARCHF10-DT, MARCHF11, MARCHF2, MARCHF3, MARCHF4, MARCHF6, MARCHF6-DT, MARCHF7, MARCHF8, MARCHF9, MARCKS, MARF1, MARK1, MARK2, MARK3, MARK4, MARS1, MARS2, MARVELD1, MARVELD3, MASP2,
MAST1, MAST3, MAST4, MASTL, MAT2A, MAT2B, MATCAP1, MATCAP2, MATK, MATN2, MATN3, MATN4, MATR3, MAU2, MAVS, MAX, MAZ, MBD1, MBD2, MBD3, MBD3L1, MBD4, MBD5, MBD6, MBLAC2,
MBNL1, MBNL3, MBOAT1, MBOAT2, MBOAT7, MBP, MBTPS1, MC1R, MC5R, MCAM, MCAT, MCCC1, MCCC2, MCEE, MCF2L, MCF2L2, MCFD2, MCL1, MCM10, MCM3AP, MCM3AP-AS1, MCM4, MCM5, MCM7, MCM8,
MCM8-AS1, MCM9, MCMBP, MCOLN1, MCOLN2, MCOLN3, MCPH1, MCPH1-DT, MCRIP1, MCRIP2, MCRIP2P2, MCRS1, MCTP1, MCTS2, MCU, MCUB, MDC1, MDFI, MDFIC, MDGA1, MDGA2, MDH1, MDH1B, MDH2, MDK,
MDM2, MDM4, MDN1, MDP1, ME1, ME2, ME3, MEA1, MEAF6, MEAK7, MECOM, MECP2, MECR, MED10, MED11, MED12, MED12L, MED13, MED13L, MED14, MED15, MED16, MED17, MED18, MED20,
MED21, MED22, MED23, MED24, MED25, MED26, MED29, MED30, MED31, MED4, MED6, MED7, MED8, MED9, MEF2A, MEF2C, MEF2C-AS1, MEF2C-AS2, MEF2D, MEG3, MEGF11, MEGF6, MEGF8, MEGF9, MEIG1,
MEIKIN, MEIOB, MEIS1, MEIS2, MEIS3, MELK, MELTF, MELTF-AS1, MEMO1, MEMO1P4, MEN1, MEPCE, MERTK, MESD, MEST, MESTIT1, MET, METAP1, METAP1D, METAP2, Metazoa_SRP, METRN, METRNL, METTL1, METTL13,
METTL15, METTL17, METTL18, METTL21A, METTL22, METTL23, METTL25, METTL25B, METTL26, METTL27, METTL2A, METTL2B, METTL4, METTL5, METTL6, METTL8, METTL9, MEX3A, MEX3B, MEX3C, MEX3D, MFAP3, MFF, MFF-DT, MFN1,
MFN2, MFNG, MFSD1, MFSD11, MFSD12, MFSD2B, MFSD8, MGA, MGAT1, MGAT3, MGAT4A, MGAT4B, MGAT5, MGAT5B, MGC16275, MGME1, MGRN1, MHENCR, MIA2, MIA2-AS1, MIA3, MIAT, MIB1, MIB2, MICA,
MICAL1, MICAL2, MICAL3, MICALL2, MICB, MICOS10, MICOS10-DT, MICOS13, MICU2, MICU3, MID1IP1, MIDEAS, MIDEAS-AS1, MIDN, MIEF1, MIEF2, MIEN1, MIER1, MIER2, MIF, MIF4GD, MIF4GD-DT, MIGA1, MIGA2, MILIP,
MILR1, MIMS1, MIMS2, MINCR, MINDY1, MINDY2, MINDY2-DT, MINK1, MINPP1, MIOS, MIPEP, MIPEPP3, MIPOL1, MIR1-1HG, MIR100HG, MIR10B, MIR1224, MIR124-1HG, MIR1256, MIR125A, MIR1302-3, MIR132, MIR141, MIR142HG, MIR1470
